ZNF557 (zinc finger protein 557)
Homo sapiens, ChEA3 tissue library, liver

Content: genes co-expressed with the factor in samples of this tissue

Co-expressed genes (300):
SPATA4 HLA-DRB7 CTD-2182N23.1 VN1R105P RP11-548K12.12 BTF3P8 BTF3P15 RPL35P8 RP11-719L21.1 IGKV2-4 RP11-953B20.2 CTD-2522B17.8 HNRNPCP6 RP11-170N16.2 TRAV13-2 ASNSP4 BTF3L4P3 ASB10 AC012314.19 TAS2R40 RP11-292B8.2 APOOL CTD-2165H16.3 MTCYBP16 MTND4LP5
MTND2P6 FCGR1CP TRAV38-2DV8 RP11-144G6.13 RPL7AP73 TMTC3 IGHEP2 RPL34P26 AGGF1P2 GS1-388B5.4 CCNL2P1 RPL5P15 MEIKIN CIB3 RPL5P33 PLN RP11-1134I14.6 TNRC18P2 RP11-24C14.1 TRAV29DV5 CD1E HUS1B ZNF302 GMCL1P2 TSEN15P2
CLLU1-AS1 TYR IGKV2OR2-1 GPM6A MFAP1P1 OR51E1 MTND1P2 RPL35AP31 RBM43P1 AGGF1P1 PNMA8B KCNA1 ALKAL1 NPM1P41 RP11-758N13.3 CTB-50L17.2 AC019181.3 RP11-157G21.2 PDE1B LCMT2 CYP27C1 MYADML CLCN1 RP11-318A15.7 RP11-302M6.4
AC083873.4 RP11-345J4.1 RP3-395C13.1 THAP8 CTD-2345M20.2 RPS7P5 FBXL9P TTC21A RP11-38C17.1 RNF17 XXBAC-BCX360G3.2 XXBAC-BPG554J19.2 RP1-13D10.3 RP11-529J17.3 FHL3 THEMIS RP11-548N1.1 ANKRD34A IGKV1-13 RP11-90H3.1 GRAP NEPNP RP11-646I19.1 HTR3C EML1
CR2 C17orf100 KBTBD12 LRRC37A13P ZNF81 SEM1P1 CTD-3107M8.2 EFCAB6 PURG ACTRT1 XXBAC-BPG541D20.6 SLCO5A1 RPS2P24 HNRNPA1P44 FCER2 RPS3AP50 RP11-57G10.1 CIPC RPL5P11 B3GLCT RP11-665C16.8 SIT1 RP11-274B18.3 MTCO3P13 RPL34P34
PRR19 ARHGEF33 TAF1L RPL29P28 RP11-360O19.5 RPL7P12 RP11-483K5.2 RP4-775C13.1 IGHV1-46 HOXA2 SLC25A35 CD6 UBE2D1 AC010150.1 AC013262.1 MTND2P8 POTEG RAB38 TRBV23-1 ZNF157 RP11-333A23.2 CENPCP1 ST13P11 IQCF1 NXT2
PRDX2P4 RP11-309L24.6 NDUFAF4P1 DPH7 EEF1GP4 RPS10P27 REM1 CYP4F62P FAM167B SNX21 MINDY4 CXorf58 PLD6 RP11-760D2.13 RP11-927P21.7 AC002984.2 ATP5PBP3 ZNF570 RP11-111F5.2 ASB2 RPSAP44 RP11-84H6.1 DENND1B RP11-254A17.1 CTA-351J1.1
RBBP4P5 NECAP2 IGHV3-43 SUSD5 TARM1 RP11-269M20.1 MTND4P12 RPL7P13 LPAR6 RP11-75L1.2 SHCBP1L RP1-296G17.3 ABC13-47488600E17.1 RP11-451J24.1 RPL12P13 MTCO1P25 TRBV6-4 CIART SCYL3 RP11-343B22.2 PCBP3 LDAH TPMTP2 PPIAP33 BAP1
RP11-267J23.1 FRG2 RP11-201K10.3 PRR23C WDR53 AC098614.2 ADAT3 BNIP3P37 PDE6G CD300C SESN1 RP13-93L13.2 RPS27P15 TRBV7-6 RPL19P20 PPM1K EIF3EP2 PRSS40A CAPN9 RP9P RAMP2 ATG16L1 DDX28 AL590762.6 ACOX3
CCR10 AC013470.8 RPL12P1 ACYP1 HEMK1 FCRLB TNFRSF10A RP11-118F2.2 RP11-34E5.4 RP11-809N15.3 RP11-613M10.8 MTND4LP30 CLDN5 RPL3P10 CMB9-22P13.1 CCR7 RP11-120J4.1 KBTBD2 RFTN2 GTF2IRD1P1 ACTA2 PIK3CA ATAD3C RAPGEF3 ANKRD20A9P
RP11-209A2.1 IL33 RASGRP3 RPS3AP43 KCNS3 S1PR1 PLEKHA3 WDR75 GPATCH1 SUMO4 GNG10 AC091654.7 RP11-165H4.2 TREX1 AC006042.8 HMGB1P8 SLC9C1 LIN52 RP13-383K5.4 CEACAM3 CDK20 BTBD7P1 HMGB1P3 PLA2G5 ZNF681
RP11-33I11.3 RNF32 KLC3 FGD5P1 PLD5 SWSAP1 ARSA CHURC1 DNAJC5B HNRNPA1P13 HELQ PCLO PHIP CTD-2158P22.1 RP11-804M7.1 RPS3P6 RPL7AP11 GON7 GMFB B4GALT3 FCER1A RP3-499B10.3 RPL10P15 EEF1GP8 RPL12P33
